Organism: Homo sapiens
Source: TransmiR v3, literature

Activated microRNAs (1):
- hsa-mir-221: PMID 26455434

Transcription factor: NFKB2 (nuclear factor kappa B subunit 2)
